retinitis pigmentosa 72
Homo sapiens, GenCC gene-disease validity submissions

Identifier: MONDO:0014653

Genes (1):
- ZNF408 (zinc finger protein 408): moderate (autosomal recessive, Ambry Genetics); strong (autosomal recessive, Labcorp Genetics (formerly Invitae)) PMID:25882705 PMID:28095122; strong (autosomal recessive, G2P) PMID:25882705 PMID:28095122; strong (autosomal recessive, PanelApp Australia) PMID:23716654 PMID:25882705
